Gene class: Secreted to digestive system
Species: Homo sapiens
Database: Human Protein Atlas

Genes (94):
PLA2G1B SPINK1 CELA2A CLPS CEL PIGR ZG16 PRB4 CA6 REG3A HTN3 OLFM4 HTN1 NXPE4 CBLIF CTRL CST4 CPB1 PRH2 CELA3A NTS PM20D1 TFF2 PRAP1 LPO
PRB1 ITLN2 MUC5AC SERPINI2 PRR27 AMY2B CST5 KLK1 PGA4 AMY1B CLCA1 PRR4 LYPD8 RNASE8 STATH PNLIP DEFA5 MEP1B C6orf58 REG3G DNASE1 AMY2A DEFA6 ZG16B CELA3B
CTRB1 CTRB2 CST1 PGC GKN1 CPA1 REG4 SMR3A NRG4 AMY1C PRSS27 CPA2 PRSS2 AMY1A GKN2 REG1B AKR1B10 LIPF MUC6 LACRT PGA5 RNASE1 SPINK4 INS-IGF2 PRSS1
SMR3B GP2 BPIFA2 CST2 TFF1 MUC13 GAST SPRR2A CTRC FAM3D REG1A DHRS11 PRB2 CELA2B PGA3 PRB3 PRSS3 MUC7 PNLIPRP1
